positive regulation of smooth muscle cell migration
Homo sapiens, Gene Ontology annotations

Any process that activates, maintains or increases the frequency, rate or extent of smooth muscle cell migration.

Identifier: GO:0014911
Parent terms: is a regulation of smooth muscle cell migration; is a positive regulation of cell migration
Regulates: positively regulates smooth muscle cell migration
Child terms with annotated genes: positive regulation of smooth muscle cell chemotaxis (4); positive regulation of vascular associated smooth muscle cell migration (27)
Aspect: biological process
Evidence codes: IBA biological aspect of ancestor; IDA direct assay; IEA electronic annotation; IMP mutant phenotype; ISS sequence or structural similarity; TAS traceable author statement

Genes annotated directly (8):
- CCL5 (C-C motif chemokine ligand 5): involved in, IDA PMID:21297082
- CCN4 (cellular communication network factor 4): involved in, ISS
- IGF1 (insulin like growth factor 1): involved in, IDA PMID:10766744
- NRP1 (neuropilin 1): involved in, TAS PMID:21245381
- PDGFB (platelet derived growth factor subunit B): involved in, IDA PMID:9409235; IEA
- PDGFRB (platelet derived growth factor receptor beta): involved in, IMP PMID:21679854; ISS; IBA; IEA
- S100A11 (S100 calcium binding protein A11): involved in, IMP PMID:21139050
- VTN (vitronectin): involved in, IDA PMID:8837777

Genes annotated directly: involved in, IEA (6):
- CRK (CRK proto-oncogene, adaptor protein)
- FOXO4 (forkhead box O4)
- HAS2 (hyaluronan synthase 2)
- ITGA2 (integrin subunit alpha 2)
- ITGB3 (integrin subunit beta 3)
- POSTN (periostin)

Further genes annotated to more specific terms (30):
- ADAMTS1 (ADAM metallopeptidase with thrombospondin type 1 motif 1)
- AIF1 (allograft inflammatory factor 1)
- DDR2 (discoidin domain receptor tyrosine kinase 2)
- DOCK4 (dedicator of cytokinesis 4)
- DOCK5 (dedicator of cytokinesis 5)
- DOCK7 (dedicator of cytokinesis 7)
- FAT1 (FAT atypical cadherin 1)
- FGF9 (fibroblast growth factor 9)
- IGFBP5 (insulin like growth factor binding protein 5)
- LPAR1 (lysophosphatidic acid receptor 1)
- MAP3K7 (mitogen-activated protein kinase kinase kinase 7)
- MDK (midkine)
- MDM2 (MDM2 proto-oncogene)
- MIR135B (microRNA 135b)
- MIR143 (microRNA 143)
- MIR146A (microRNA 146a)
- MIR20A (microRNA 20a)
- MIR21 (microRNA 21)
- MIR221 (microRNA 221)
- MIR26A1 (microRNA 26a-1)
- MIR302C (microRNA 302c)
- MIR448 (microRNA 448)
- MIR451A (microRNA 451a)
- MIR499A (microRNA 499a)
- NR4A3 (nuclear receptor subfamily 4 group A member 3)
- PAK1 (p21 (RAC1) activated kinase 1)
- PDGFD (platelet derived growth factor D)
- SSH1 (slingshot protein phosphatase 1)
- TERT (telomerase reverse transcriptase)
- XBP1 (X-box binding protein 1)
